Organism: Canis lupus familiaris
Source: Gene Ontology annotations
Aspect: molecular function
Evidence codes: IBA biological aspect of ancestor; IEA electronic annotation

Genes annotated directly (1):
- NPLOC4 (NPL4 homolog, ubiquitin recognition factor): enables, IBA

Genes annotated directly: enables, IEA (19):
- A0A8I3MRH1
- AGL (amylo-alpha-1, 6-glucosidase, 4-alpha-glucanotransferase)
- BABAM2 (BRISC and BRCA1 A complex member 2)
- FAAP20 (FA core complex associated protein 20)
- FUNDC2 (FUN14 domain containing 2)
- HDAC6 (histone deacetylase 6)
- IKBKG (inhibitor of nuclear factor kappa B kinase regulatory subunit gamma)
- ISG15 (ISG15 ubiquitin like modifier)
- LOC610150 (lys-63-specific deubiquitinase BRCC36-like)
- OPTN (optineurin)
- PRKN (parkin RBR E3 ubiquitin protein ligase)
- RAD18 (RAD18 E3 ubiquitin protein ligase)
- SPRTN (SprT-like N-terminal domain)
- TNIP2 (TNFAIP3 interacting protein 2)
- UBAC1 (UBA domain containing 1)
- UBL7 (ubiquitin like 7)
- UBQLN1 (ubiquilin 1)
- ZFAND2B (zinc finger AN1-type containing 2B)
- ZFAND6 (zinc finger AN1-type containing 6)

Genes annotated directly: enables, IBA; IEA (13):
A0A8I3S294, ABRAXAS1, ABRAXAS2, AFG2B, BAG6, DZIP3, PSMD4, RAD23A, RAD23B, UBQLN3, UBQLN4, UFD1, VCP

Further genes annotated to more specific terms (19):
ASCC2 RNF169 RNF31 ZRANB1 RNF168 IKBKE MINDY2 SQSTM1 MINDY1 ZRANB3 PRPF8 TNFAIP3 UBXN1 ATRIP OTUD7A TAB2 UIMC1 OTUD7B WDR81

GO term: polyubiquitin modification-dependent protein binding
Binding to a protein upon poly-ubiquitination of the target protein.
Identifier: GO:0031593
Parent terms: is a modification-dependent protein binding
Child terms with annotated genes: K48-linked polyubiquitin modification-dependent protein binding (9); K63-linked polyubiquitin modification-dependent protein binding (21); K11-linked polyubiquitin modification-dependent protein binding (1); K6-linked polyubiquitin modification-dependent protein binding (1)
